positive regulation of monoatomic ion transmembrane transport (GO:0034767)
Mus musculus, miEAA, GO Annotations indirect mature

microRNAs (25):
- mmu-miR-297a-5p
- mmu-miR-425-5p
- mmu-miR-7b-5p
- mmu-miR-3089-5p
- mmu-miR-190a-5p
- mmu-miR-590-3p
- mmu-miR-1896
- mmu-miR-329-3p
- mmu-miR-466i-5p
- mmu-miR-466i-3p
- mmu-miR-466d-5p
- mmu-miR-1195
- mmu-miR-34b-5p
- mmu-miR-1199-5p
- mmu-miR-466l-5p
- mmu-miR-466k
- mmu-miR-5101
- mmu-miR-9-5p
- mmu-miR-5135
- mmu-miR-216b-5p
- mmu-miR-3105-5p
- mmu-let-7b-5p
- mmu-miR-149-5p
- mmu-miR-362-3p
- mmu-miR-541-5p
